Organism: Saccharomyces cerevisiae S288C
Source: Alliance of Genome Resources disease annotations
Evidence codes: IEA electronic annotation; IMP mutant phenotype; ISS sequence or structural similarity

Associated genes (4):
- RPS15 (40S ribosomal protein uS19 RPS15): implicated, IMP PMID:33007085; ISS based on RPS15 (Hsa) PMID:33007085
- PTP1 (tyrosine protein phosphatase PTP1): marker via orthology, IEA based on PTPN22 (Hsa) | implicated via orthology, IEA based on PTPN22 (Hsa)
- ADK2 (adenylate kinase ADK2): marker via orthology, IEA based on AK3 (Hsa)
- TSR1 (small subunit rRNA maturation protein TSR1): implicated, IMP PMID:33007085; ISS based on TSR1 (Hsa) PMID:33007085

Disease: chronic lymphocytic leukemia
A lymphocytic leukemia characterized by over production of B-cells and their accumulation in bone marrow and blood.
Identifier: DOID:1040
Synonyms: B-cell chronic lymphocytic leukaemia; chronic lymphatic leukaemia; chronic lymphatic leukemia; chronic lymphocytic leukaemia; chronic lymphoid leukemia; CLL
Parent terms: is a lymphoma; is a lymphoid leukemia
